# Decreased prothrombin time

Organism: Homo sapiens
Source: Human Phenotype Ontology gene annotations

Abnormally short time to coagulation in the prothrombin time test, which is a measure of the extrinsic pathway of coagulation. The results of the prothrombin time test are often expressed in terms of the International normalized ratio (INR), which is calculated as a ratio of the patient's prothrombin time (PT) to a control PT standardized for the potency of the thromboplastin reagent developed by the World Health Organization (WHO) using the formula: INR is equal to Patient PT divided by Control PT.

Genes with this phenotype in their diseases (2):
- AGA (aspartylglucosaminidase): aspartylglucosaminuria (OMIM:208400)
- HMGCL (3-hydroxy-3-methylglutaryl-CoA lyase): 3-hydroxy-3-methylglutaric aciduria (OMIM:246450, 6/20)

Identifier: HP:0032198
Synonyms: Decreased INR; Decreased international normalised ratio; Decreased international normalized ratio; Decreased PT
Parent terms: is a Abnormal prothrombin time
